Organism: Homo sapiens
Source: DSigDB
Evidence: PubChem bioassay activity

Targets (1):
- AHR (aryl hydrocarbon receptor)

Compound: 3,4,5-Trimethoxy-N-(1,3-thiazol-2-yl)benzamide
